Organism: Homo sapiens
Source: Harmonizome dataset COSMIC Cell Line Gene CNV Profiles
Set type: cell line
Association: gene-cell line associations by copy number variation of gene across cell lines
Measurement: copy number variation by microarray

Low copy number (21):
KIRREL3-AS2, BRD9, MIR3167, ARHGAP32, KCNJ5, KIRREL3, TP53AIP1, KIRREL3-AS3, KCNJ5-AS1, KCNJ1, ETS1, FLI1, IFNA5, KLHL9, IFNA6, IFNA13, IFNA2, IFNA8, IFNA1, BTNL3, IFNE

Gene list: MFH-INO
A immortal human cell line cell that has the characteristics: Human fibrous histiocytoma. Showing fibroblastic- and histiocytic features. (Cell Line Ontology, CLO_0050084)
